GO term: eukaryotic 48S preinitiation complex
Species: Candida albicans SC5314
Database: Gene Ontology annotations
Description: The protein-ribosome-tRNA complex that has just recognized the start codon of a capped mRNA. It is composed of the small ribosomal subunit, eukaryote initiation factors (eIF) eIF3 complex, eIF1, eIF1A, eIF2-GDP, eIF4 complex and initiatior-methionine-tRNA. Recognition of the start codon triggers downstream steps in the pathway, including eIF1 dissociation; Pi release from eIF2; and conversion to the closed, scanning-arrested conformation of the PIC.
Identifier: GO:0033290
Synonyms: eukaryotic 48S pre-initiation complex
Parent terms: is a cytosolic translation preinitiation complex
Aspect: cellular component
Evidence codes: IBA biological aspect of ancestor

Genes annotated directly (1):
- SUI2 (translation initiation factor eIF2 subunit alpha): part of, IBA
